Organism: Caenorhabditis elegans
Source: Gene Ontology annotations
Aspect: molecular function
Evidence codes: IBA biological aspect of ancestor

Genes annotated directly (1):
- inpp-1: enables, IBA

Further genes annotated to more specific terms (5):
- C01B10.3 (Endonuclease/exonuclease/phosphatase family protein)
- inpp-5K (Inositol polyphosphate 5-phosphatase)
- ipp-5 (inositol-polyphosphate 5-phosphatase;putative type I inositol 1,4,5-trisphosphate 5-phosphatase)
- ocrl-1 (Rho-GAP domain-containing protein)
- unc-26 (Synaptojanin)

GO term: inositol trisphosphate phosphatase activity
Catalysis of the reaction: myo-inositol trisphosphate + H2O = myo-inositol bisphosphate + phosphate.
Identifier: GO:0046030
Synonyms: IP(3) phosphatase activity; IP3 phosphatase activity
Parent terms: is a inositol phosphate phosphatase activity
Child terms with annotated genes: inositol-polyphosphate 5-phosphatase activity (5)
